Organism: Mus musculus (genes given as human orthologs)
Source: ChEA3, ENCODE ChIP-seq library
Content: genes bound by the factor in one ENCODE ChIP-seq experiment

Putative targets (1008):
AAMDC, AARSD1, ABCB6, ABCB8, ABCG2, ABHD1, ABHD6, ABHD8, ABLIM2, ABRA, ABRACL, ACAT1, ACKR3, ACP4, ACSL1, ACSL4, ACTA1, ACTA2, ACTC1, ACTN3, ACTR3, ADAM8, ADAMTS14, ADAMTS6, ADAMTSL2,
ADAMTSL4, ADARB1, ADGRE5, ADGRG1, ADO, ADRB2, ADSS1, ADSS2, AGBL3, AGL, AGPAT5, AHDC1, AIF1L, AIG1, AKAP13, AKAP9, AKNAD1, AKT2, ALAD, ALCAM, ALDOA, ALG3, AMACR, AMDHD1, ANG,
ANGPT1, ANGPTL2, ANGPTL4, ANKRD1, ANKRD23, ANKRD40, ANKRD44, ANTXR2, ANXA6, AP3M2, AP4M1, APC, APOBEC2, ARFGEF1, ARHGAP12, ARHGAP18, ARHGAP24, ARHGAP28, ARHGAP39, ARHGEF2, ARID5A, ARL6IP5, ARMCX1, ARMCX6, ARRDC1,
ARSA, ARSJ, ART1, ART5, ARX, ASB16, ASB2, ASB5, ASCL5, ASIC4, ASXL2, ATF3, ATF4, ATG9B, ATP13A3, ATP2A1, ATP5MC2, ATP6V1G1, ATP9B, AUP1, AZIN1, BAALC, BACH1, BCAR1, BCL7A,
BEST3, BET1, BEX1, BHLHE40, BHLHE41, BID, BIN1, BIN3, BLNK, BLOC1S1, BMF, BMPR1A, BOK, BRAT1, BRD2, BTBD17, BTG2, C1GALT1C1, CACNA1S, CACNB1, CACNG1, CALCOCO1, CALHM5, CALML4, CAND2,
CAPN1, CAPN2, CASKIN2, CASQ2, CAST, CASZ1, CAV3, CAVIN4, CCAR1, CCDC134, CCDC141, CCDC162P, CCDC38, CCN2, CCN4, CD109, CD276, CD44, CD47, CD53, CD63, CD7, CD80, CD82, CDC34,
CDC42EP3, CDH15, CDK20, CDKL2, CDRT4, CDT1, CELF1, CEP131, CEP72, CERT1, CFL1, CHD3, CHID1, CHKB, CHRD, CHRNA1, CHRNB1, CHRND, CHRNG, CIRBP, CKM, CLEC2D, CLIP3, CLTC, CMBL,
CNN2, CNNM4, CNTROB, COBL, COG4, COL1A2, COL5A3, COQ8B, CORO6, CORO7, COX14, COX6A2, COX8BP, COXFA4, CPA1, CPAP, CPEB3, CPQ, CRABP2, CRADD, CRIP2, CRYAB, CRYBA4, CRYBB1, CRYM,
CSDC2, CTBP1, CTF1, CTHRC1, CTIF, CTRB1, CTXN3, CWC25, CYB5B, CYB5R3, CYP11A1, DAP, DCDC2C, DCLK1, DCLRE1C, DDIT3, DDIT4, DDX56, DENND2B, DENND6B, DERL1, DES, DHRS3, DHRS7, DISP2,
DMAC2L, DMP1, DMPK, DNAJB5, DNAJC1, DNAJC7, DNM2, DNM3OS, DOK7, DPT, DRC10, DTNA, DUSP13B, DUSP3, DUSP6, DVL3, DYNC1LI1, E2F2, E2F3, E2F4, EAF1, ECE2, ECH1, EDA2R, EGLN3,
EGR1, EGR2, EHBP1L1, EHMT2, EIF4EBP1, ELMO3, EML1, ENAH, ENO3, ENTR1, ENY2, EPG5, EPHB2, ERBB3, ERCC1, ERLIN2, ERLN, ESRP2, EVI2A, EVI2B, EXOC3L1, EXOSC9, F2, F2R, FAM110A,
FAM111A, FAM13C, FAM171A2, FAM53A, FAM53B, FARP1, FASN, FBLIM1, FBP2, FBXL22, FBXO17, FBXO36, FCRLB, FDFT1, FDPS, FECH, FEM1B, FGF11, FGF21, FGFR3, FGL1, FILIP1, FLII, FLNC, FLOT1,
FLRT2, FMNL3, FMOD, FN3K, FNDC5, FOSL1, FOXO3, FPGS, FRMPD1, FST, FTH1, FUNDC2, FUT1, FXR1, G0S2, G3BP1, GADD45B, GADD45G, GALNT6, GALNTL5, GAMT, GAPDH, GARIN2, GATA3, GATM,
GCAT, GCNT4, GFRA1, GJD4, GLRX, GLT8D2, GLUL, GNAI1, GOT1, GPATCH8, GPR132, GPR20, GPX4, GPX7, GRAMD1B, GSDMD, GSK3A, GSN, GSPT1, GTF2IRD1, GUCD1, GZF1, H1-0, H1-3, H4C14,
H4C16, HAS2, HDAC11, HECTD3, HES1, HES6, HIVEP2, HJV, HM13, HMGN1, HMGN2, HOMER1, HOOK2, HOXC9, HRC, HRCT1, HSPA4L, HSPB1, HSPB2, HSPB3, HTR2B, HTRA2, IBA57, ID1, IER3,
IFITM3, IGFN1, IL21R, INHA, INKA2, INPPL1, IP6K3, IQCC, IQSEC1, IRF2BP2, IRF2BPL, IRF4, ISG20, ITGA7, ITGB6, ITGB7, ITPRIP, JAM2, JOSD2, JSRP1, JUP, KANSL1L, KAT8, KCNK13, KCNN4,
KCTD11, KCTD6, KCTD7, KDM6B, KIF16B, KIF1B, KIF21B, KIF26B, KLC1, KLF10, KLF5, KLHL21, KLHL22, KLHL30, KLHL31, KLHL40, KLHL41, KLHL8, KLK11, KMT2C, KMT2E, KRT8, KRT80, KRTAP1-4, KRTAP1-5,
KRTAP4-2, KY, L2HGDH, LAMA2, LAMA5, LCTL, LGALS1, LGALS12, LGALS2, LMAN1L, LMCD1, LMOD1, LMOD2, LMOD3, LNPEP, LOX, LPIN1, LRATD1, LRBA, LRIG2, LRPPRC, LRRC17, LRRC20, LRRC30, LRRC8B,
LRRFIP1, LRTM2, LSM14A, LSM4, LSP1, LURAP1L, LYNX1, LZTS2, M6PR, MACROD1, MAFA, MAGED1, MALAT1, MAMDC2, MAMSTR, MAN2A1, MAP2K3, MAP4, MAP4K4, MAPRE3, MARCHF5, MARS1, MASTL, MBD6, MC4R,
MCM7, MCRS1, MDM2, MEF2A, MEF2C, MEGF10, MEIG1, MEN1, METTL21A, METTL22, METTL6, MFNG, MFSD11, MFSD2A, MGLL, MICAL1, MIEF2, MIGA2, MILR1, MINDY1, MIR135B, MIR138-2, MIR148B, MIR190A, MIR190B,
MIR191, MIR206, MIR210, MIR22, MIR22HG, MIR23A, MIR24-2, MIR27A, MIR339, MIR34A, MIR425, MIR486-1, MIR491, MIR5100, MIR671, MIR760, MLYCD, MOB3C, MPG, MPP4, MRGPRE, MRGPRF, MRPL13, MRPL34, MRPS16,
MRPS31, MS4A10, MSS51, MT1A, MTBP, MTFR1L, MTMR12, MTMR6, MTSS1, MTSS2, MUS81, MUSK, MUSTN1, MXD4, MYADM, MYBPH, MYC, MYH3, MYL1, MYL11, MYL6B, MYL9, MYMK, MYO10, MYO1E,
MYOF, MYOG, MYOM2, MYOM3, MYOZ2, MYPN, N4BP3, NAB2, NACA, NAPB, NAT10, NCAM1, NDC1, NDRG1, NDUFAF3, NDUFS2, NEAT1, NEIL1, NES, NEXN, NFYC, NGLY1, NHLRC4, NIBAN2, NINJ1,
NISCH, NKAIN1, NKIRAS2, NLRC3, NME1, NMRK2, NOL3, NOL4, NOL9, NPAS4, NPEPL1, NR1D1, NR1H4, NRAP, NRON, NRP1, NSG2, NTN4, NUB1, NUDCD1, NUMBL, NUPR1, NWD1, OBSL1, OGN,
OLFML2A, ORAI1, OSBPL3, OSBPL5, OTOA, OXSM, P2RX5, PACS2, PADI2, PADI3, PADI4, PAK1, PALLD, PALM2AKAP2, PALM3, PALMD, PBXIP1, PCBP4, PCOLCE, PCYOX1L, PDE1C, PDE6G, PDGFB, PDIA5, PDLIM2,
PDLIM3, PDLIM4, PDLIM7, PER1, PEX13, PFN1, PGAM2, PGM2L1, PGPEP1L, PHF12, PHF21A, PHLDB2, PIEZO1, PIGQ, PIM3, PINLYP, PJA2, PKHD1, PKM, PLA2G15, PLA2G2E, PLA2R1, PLCB4, PLD1, PLEKHA7,
PLEKHB1, PLIN4, PLPP7, PLXNA1, PLXNA2, PMEPA1, PMP22, PMPCA, PNMT, POLDIP3, POLK, POLR1B, POLR1H, POLR1HASP, POLR3GL, POP4, POPDC2, PPFIA4, PPP1R14B, PPP1R18, PPP1R9B, PPP3CA, PPRC1, PRDM5, PREB,
PRICKLE1, PRKAA2, PRKAG3, PRKAR1A, PRMT1, PRMT6, PROB1, PRR5, PRSS23, PRSS33, PRUNE1, PSAT1, PSMD3, PSMD4, PSPN, PTGFRN, PTGIR, PTK2, PTOV1, PTTG1IP, PUF60, PURB, PUS10, PVALB, PXK,
PXN, PYCARD, PYCR1, PYGM, QPCT, QRFP, RAB44, RAB5B, RACGAP1, RAF1, RAMP1, RAMP2, RAP2B, RAPGEF2, RAPSN, RASA3, RB1, RBBP5, RBM20, RBPJ, RDH5, REPIN1, RFC4, RFX7, RGS14,
RHBDD1, RHBDF1, RHOBTB1, RHOD, RHOF, RHOQ, RIMBP3, RIN1, RMND1, RNASE4, RND3, RNF11, RNF121, RNF13, RNF185, RNF187, RNU11, RNU12, RPL35, RPP25, RPP38, RPS19BP1, RPS6KB1, RRAGD, RRP15,
RSF1, RTEL1, RTKN, RTN4, RUNDC3A, RUNX1, RYR1, RYR3, S100A10, S100A4, SACK1H, SAMD4A, SAMD8, SAP30, SARS1, SBK2, SCAMP2, SCAPER, SCD5, SCN4A, SCN5A, SCRIB, SCX, SDC4, SEC14L1,
SEC14L2, SEC16B, SEMA3D, SEMA4D, SEMA6B, SEMA7A, SEPTIN10, SERINC2, SERPINA6, SERPINF1, SERTAD4, SF3A3, SF3B3, SGCB, SGCG, SH3BGR, SH3BP5, SHISA2, SHISA4, SIGLEC15, SIKE1, SIX1, SLC12A2, SLC12A8, SLC17A4,
SLC25A18, SLC25A24, SLC29A1, SLC2A4, SLC2A5, SLC2A6, SLC31A2, SLC35E4, SLC37A2, SLC38A6, SLC38A7, SLC44A4, SLC48A1, SLC9A9, SLF2, SMARCD3, SMG9, SMIM11, SMIM13, SMIM5, SMS, SMYD1, SNAI1, SNAI2, SNHG7,
SNORA17A, SNORA2B, SNORA2C, SNORD83B, SNRPA, SNRPD3, SNX25, SNX7, SOAT1, SOAT2, SORCS2, SOWAHC, SOX9, SP2, SPARC, SPG11, SPG21, SPINK4, SPIRE2, SPRED2, SPRR1A, SPSB2, SQSTM1, SREBF2, SRGAP3,
SRL, SRSF2, SSC5D, SSPN, ST3GAL1, ST3GAL2, ST6GALNAC4, STAC3, STAM2, STARD13, STK11, STK25, STON2, STXBP5, STYXL2, SUCLA2, SULF1, SUN1, SYNC, SYNJ2, SYNPO2L, SYT12, TAC4, TACC3, TAF6L,
TANC1, TAS1R1, TBC1D10B, TBC1D13, TBL1X, TBL1XR1, TBX15, TBX19, TCAP, TEAD4, TFAP4, TGFBRAP1, TGIF1, TGIF2, THBS1, TIAM1, TJAP1, TLE3, TLE4, TLR6, TMCC2, TMCC3, TMEM109, TMEM119, TMEM120B,
TMEM123, TMEM129, TMEM182, TMEM185B, TMEM191C, TMEM40, TMEM9, TMTC4, TNC, TNFRSF11B, TNFSF15, TNNC1, TNNC2, TNNI1, TNNI2, TNNT1, TNNT2, TNNT3, TNS2, TOB2, TOR3A, TOX2, TPCN1, TPD52L1, TPM2,
TPM3, TPM4, TPPP3, TRAF4, TRAPPC1, TRAPPC3, TRERF1, TRIB1, TRIM16, TRIM54, TRIM55, TRIM72, TRIP12, TRMT5, TRPC2, TRPM4, TSEN54, TSPAN14, TSPAN32, TSPAN33, TSPYL4, TTC27, TTC9, TTLL11, TTLL7,
TTN, TTYH2, TUBA1B, TUBA4A, TUBB2B, TUBB3, TUBB6, TUBD1, TULP4, TXLNB, TXNRD1, UAP1L1, UBA3, UBC, UBE2D1, UBE2F, UBE2G2, UBLCP1, UNC45B, UQCC2, UROD, USF1, USO1, USP49, VASN,
VASP, VEGFA, VIM, VMA21, VPS45, VWA1, WASF2, WDR76, WNT10A, WNT7B, WNT9A, WSB2, WWTR1, XIRP1, XRCC1, XRCC5, YBX1, YBX3, YME1L1, YPEL5, YRDC, ZBTB12, ZBTB18, ZBTB8A, ZC2HC1C,
ZCCHC14, ZEB2, ZFAT, ZFP1, ZFP3, ZHX2, ZMYM2, ZNF250

Experiment (factor, cell type, genome): TCF12 MYOCYTE MM9
